# membrane organization

Organism: Escherichia coli K-12
Source: Gene Ontology annotations
Aspect: biological process
Evidence codes: EXP inferred from experiment; IBA biological aspect of ancestor; IEA electronic annotation

A process which results in the assembly, arrangement of constituent parts, or disassembly of a membrane. A membrane is a double layer of lipid molecules that encloses all cells, and, in eukaryotes, many organelles; may be a single or double lipid bilayer; also includes associated proteins.

Genes annotated directly (6):
- pqiB (intermembrane transport protein PqiB): acts upstream of or within, EXP PMID:27795327 | involved in, IBA
- pqiA (intermembrane transport protein PqiA): acts upstream of or within, EXP PMID:27795327; EXP PMID:28388411 | involved in, IBA
- letB (lipophilic envelope spanning tunnel): involved in, IBA
- lptD (lipopolysaccharide assembly protein LptD): involved in, IEA
- letA (intermembrane transport protein LetA): acts upstream of or within, EXP PMID:28388411 | involved in, IBA
- pqiC (intermembrane transport lipoprotein PqiC): acts upstream of or within, EXP PMID:27795327

Further genes annotated to more specific terms (29):
- bamA (outer membrane protein assembly factor BamA)
- bamB (outer membrane protein assembly factor BamB)
- bamC (outer membrane protein assembly factor BamC)
- bamD (outer membrane protein assembly factor BamD)
- bamE (outer membrane protein assembly factor BamE)
- bepA (beta-barrel assembly-enhancing protease)
- lplT (lysophospholipid transporter)
- lptA (lipopolysaccharide transport system protein LptA)
- lptB (lipopolysaccharide transport system ATP binding protein LptB)
- lptC (lipopolysaccharide transport system protein LptC)
- lptE (lipopolysaccharide assembly protein LptE)
- lptF (lipopolysaccharide transport system protein LptF)
- lptG (lipopolysaccharide transport system protein LptG)
- lptM (LptD oxidative maturation-associated lipoprotein)
- lpxT (lipid A-core phosphotransferase)
- mlaA (intermembrane phospholipid transport system - outer membrane lipoprotein MlaA)
- mlaB (intermembrane phospholipid transport system protein MlaB)
- mlaC (intermembrane phospholipid transport system - periplasmic binding protein)
- mlaD (intermembrane phospholipid transport system, substrate binding protein MlaD)
- mlaE (intermembrane phospholipid transport system, integral membrane subunit MlaE)
- mlaF (intermembrane phospholipid transport system, ATP binding subunit MlaF)
- msbA (ATP-binding lipopolysaccharide transport protein)
- murJ (lipid II flippase MurJ)
- ompC (outer membrane porin C)
- skp (periplasmic chaperone Skp)
- surA (chaperone SurA)
- wzxE (lipid IIIECA flippase)
- yidC (membrane protein insertase YidC)
- yidD (membrane protein insertion efficiency factor)

Identifier: GO:0061024
Synonyms: cellular membrane organisation; cellular membrane organization; membrane organisation
Parent terms: is a cellular component organization
Child terms with annotated genes: protein insertion into membrane (7); membrane assembly (17); regulation of membrane lipid distribution (4); intermembrane lipid transfer (9)
